Organism: Homo sapiens
Source: miEAA, miRTarBase mature

microRNAs (28):
- hsa-miR-1237-5p
- hsa-miR-2110
- hsa-miR-25-5p
- hsa-miR-3178
- hsa-miR-3179
- hsa-miR-3180
- hsa-miR-3180-3p
- hsa-miR-3196
- hsa-miR-3202
- hsa-miR-3665
- hsa-miR-3960
- hsa-miR-4271
- hsa-miR-4467
- hsa-miR-4488
- hsa-miR-4697-5p
- hsa-miR-4725-3p
- hsa-miR-4747-5p
- hsa-miR-5196-5p
- hsa-miR-541-3p
- hsa-miR-654-5p
- hsa-miR-658
- hsa-miR-6780b-5p
- hsa-miR-6786-5p
- hsa-miR-6805-5p
- hsa-miR-6816-5p
- hsa-miR-6853-5p
- hsa-miR-6880-5p
- hsa-miR-8072

microRNA set: FXYD1
